# HP_UNUSUAL_GRAM_NEGATIVE_BACTERIAL_INFECTION

Organism: Homo sapiens
Source: MSigDB 2026.2.Hs, Human Phenotype Ontology

Unusual gram-negative bacterial infection. Increased susceptibility to gram-negative bacterial infections as manifested by recurrent or severe/invasive infection with gram-negative organisms. []

Members (37):
AK2, C5, C6, C7, CEACAM3, CEACAM6, CFB, CFI, CFTR, CLCA4, CYBA, CYBB, DCTN4, EDNRA, GCLC, GSTM3, HFE, HMOX1, IKBKG, IL12RB1, IL2RG, KCNN4, MBL2, MIF, NCF1,
NCF2, RPGR, SCNN1A, SCNN1B, SCNN1G, SERPINA1, SLC11A1, SLC26A9, SLC6A14, SLC9A3, STX1A, TGFB1

Exact source: HP:5210002
